GO term: JUN phosphorylation
Species: Homo sapiens
Database: Gene Ontology annotations
Description: The process of introducing a phosphate group into a JUN protein.
Identifier: GO:0007258
Parent terms: is a protein phosphorylation; part of JNK cascade
Aspect: biological process
Evidence codes: IDA direct assay

Genes annotated directly (1):
- MAPK8 (mitogen-activated protein kinase 8): acts upstream of or within, IDA PMID:14967141 | involved in, IDA PMID:21095239
